Gene list: Hyperostosis
Species: Homo sapiens
Database: Enrichr library Jensen DISEASES
Set type: genes associated with a disease
Resource: http://diseases.jensenlab.org/

Genes (14):
- ACP5 (acid phosphatase 5, tartrate resistant)
- ANKH (ANKH inorganic pyrophosphate transport regulator)
- BGLAP (bone gamma-carboxyglutamate protein)
- CHSY3 (chondroitin sulfate synthase 3)
- COL6A1 (collagen type VI alpha 1 chain)
- DMP1 (dentin matrix acidic phosphoprotein 1)
- FGF23 (fibroblast growth factor 23)
- LRP5 (LDL receptor related protein 5)
- LRP6 (LDL receptor related protein 6)
- MRAP (melanocortin 2 receptor accessory protein)
- PSTPIP2 (proline-serine-threonine phosphatase interacting protein 2)
- PTH (parathyroid hormone)
- SLCO2A1 (solute carrier organic anion transporter family member 2A1)
- SOST (sclerostin)
